TOMM40
Homo sapiens, miEAA, miRTarBase mature

microRNAs (60):
- hsa-miR-1245b-3p
- hsa-miR-1268a
- hsa-miR-1268b
- hsa-miR-1306-3p
- hsa-miR-1908-5p
- hsa-miR-221-5p
- hsa-miR-24-3p
- hsa-miR-3136-3p
- hsa-miR-3176
- hsa-miR-3187-3p
- hsa-miR-3190-3p
- hsa-miR-3202
- hsa-miR-324-3p
- hsa-miR-328-3p
- hsa-miR-34a-5p
- hsa-miR-3610
- hsa-miR-3663-5p
- hsa-miR-3922-3p
- hsa-miR-3926
- hsa-miR-4316
- hsa-miR-4435
- hsa-miR-4437
- hsa-miR-4453
- hsa-miR-449b-3p
- hsa-miR-4533
- hsa-miR-4538
- hsa-miR-4640-5p
- hsa-miR-4701-5p
- hsa-miR-4710
- hsa-miR-4721
- hsa-miR-4726-5p
- hsa-miR-4738-3p
- hsa-miR-4755-3p
- hsa-miR-4757-5p
- hsa-miR-4779
- hsa-miR-484
- hsa-miR-5008-5p
- hsa-miR-5088-5p
- hsa-miR-515-5p
- hsa-miR-519d-5p
- hsa-miR-519e-5p
- hsa-miR-548s
- hsa-miR-5695
- hsa-miR-588
- hsa-miR-6089
- hsa-miR-6125
- hsa-miR-6131
- hsa-miR-615-3p
- hsa-miR-663a
- hsa-miR-665
- hsa-miR-6744-3p
- hsa-miR-6762-5p
- hsa-miR-6787-5p
- hsa-miR-6843-3p
- hsa-miR-6845-5p
- hsa-miR-6848-3p
- hsa-miR-6878-3p
- hsa-miR-7155-3p
- hsa-miR-7855-5p
- hsa-miR-8073
